Kinase: EPHB2 (EPH receptor B2)
Organism: Homo sapiens
Source: KEA3, mentha library
Content: binding partners from mentha

Interacting proteins (22):
- ABL1 (ABL proto-oncogene 1, non-receptor tyrosine kinase)
- ABL2 (ABL proto-oncogene 2, non-receptor tyrosine kinase)
- ACP1 (acid phosphatase 1)
- AFDN (afadin, adherens junction formation factor)
- ALK (ALK receptor tyrosine kinase)
- CRK (CRK proto-oncogene, adaptor protein)
- EFNB2 (ephrin B2)
- EPHB2 (EPH receptor B2)
- HMMR (hyaluronan mediated motility receptor)
- ITSN1 (intersectin 1)
- KDM4A (lysine demethylase 4A)
- MAPK14 (mitogen-activated protein kinase 14)
- MTMR14 (myotubularin related protein 14)
- NUP153 (nucleoporin 153)
- PLCG1 (phospholipase C gamma 1)
- PTP4A2 (protein tyrosine phosphatase 4A2)
- RASA1 (RAS p21 protein activator 1)
- RBL1 (RB transcriptional corepressor like 1)
- RYK (receptor like tyrosine kinase)
- SPSB2 (splA/ryanodine receptor domain and SOCS box containing 2)
- SRC (SRC proto-oncogene, non-receptor tyrosine kinase)
- YES1 (YES proto-oncogene 1, Src family tyrosine kinase)
